Organism: Homo sapiens
Source: Harmonizome dataset GO Biological Process Annotations 2015
Set type: biological process

Genes (237):
ACSL3, ADIPOQ, AGTR2, AKAP6, AKT2, ANGPT1, ANK3, ANP32B, APC2, APOD, ATP5IF1, AXIN1, AXIN2, B3GAT3, BAMBI, BARD1, BCAS3, BCL3, BMP4, BMP7, BMPR1A, C1QTNF3, C2CD5, CABP1, CAMK1,
CAMK4, CCDC22, CCL19, CD27, CD36, CDC42, CDC50A, CDC50B, CDH1, CDK1, CDK5, CDK5R1, CDKN1A, CEMIP, CEP131, CEP290, CHERP, CHP1, CHP2, CHRM1, CIB1, CNST, CSF3, CSK, CYLD,
DAB2, DAB2IP, DACT1, DACT3, DMAP1, DMTN, DNAJC27, DYRK2, ECT2, EDA, EDAR, EGF, EGFR, EMD, ERBB4, FAF1, FAM89B, FBXW11, FIS1, FLNA, FZD1, FZD7, G3BP2, GAS6, GCC2,
GDI1, GLI3, GNAQ, GOPC, GREM1, GSK3B, HAX1, HDAC3, HSP90AB1, HYAL2, ICE1, IFI27, IGF1, IL10, IL12B, IL18, IL18R1, IL1B, IL23A, IL6, INPP5K, IPO5, ITGB1BP1, JAK2, JUP,
KANK1, KCNE1, KPNA1, LACRT, LCP1, LEP, LITAF, LRRK2, LYPLA1, LYPLAL1, MAPK14, MAPK7, MAVS, MBTPS1, MDFI, MDFIC, MDM2, MED1, MFF, MIEF1, MIEF2, MTCL1, MTOR, MXI1, MYO1C,
NDEL1, NF1, NFKBIA, NFKBIE, NFKBIL1, NLRP12, NLRP3, NODAL, OAZ1, OAZ2, OGG1, PARK7, PARL, PARP1, PARP10, PBLD, PCM1, PCNT, PDCD5, PDE2A, PDZK1, PIK3R1, PIK3R2, PINK1, PKD1,
PKD2, PKDCC, PKIA, PKIG, PLK3, PPM1A, PPM1B, PPP3CA, PPP3CB, PPP3R1, PRDX1, PRKACA, PRKN, PSMD10, PTGS2, PTPN1, PTPN11, PTPN14, RAB23, RAB29, RANGAP1, RAPGEF3, RBCK1, RBM22, RBPMS,
RHOA, RIGI, SEC16B, SEMA5A, SFN, SFRP2, SFRP5, SH3TC2, SHH, SIRT1, SLC51B, SLC9A1, SMAD3, SMAD4, SMO, SNAI2, SNX3, SORL1, SOX4, SP100, SPHK1, SREBF1, SRI, STING1, SUFU,
TACC3, TBC1D10C, TCAF1, TCAF2, TCF7L2, TEK, TENM1, TGFB1, TGFB3, TGFBR1, THRA, TLR2, TLR3, TLR4, TLR7, TLR9, TNF, TNFRSF1A, TNFSF14, TONSL, TPR, TRIM28, TRIP6, TXN, UACA,
UBR5, UHMK1, USP17L2, VAMP2, VAMP4, VAMP7, WNT3A, WWTR1, XPO1, XPO4, ZIC1, ZPR1

Gene list: regulation of intracellular protein transport
Any process that modulates the frequency, rate or extent of the directed movement of proteins within cells. (Gene Ontology, GO_0033157)
Link: http://amigo.geneontology.org/amigo/term/GO:0033157
